ClinVar Gene-Phenotype Associations
Organism: Homo sapiens
Source: Harmonizome
SNP-phenotype associations curated by ClinVar users from various sources

BMP1 (Osteogenesis imperfecta type 13)
PDX1 (Maturity-onset diabetes of the young, type 4)
SCN11A (NEUROPATHY, HEREDITARY SENSORY AND AUTONOMIC, TYPE VII)
CD55 (Cromer blood group system)
AP3B1 (Hermansky Pudlak syndrome 2)
STING1 (Sting-associated vasculopathy, infantile-onset)
DPM1 (Congenital disorder of glycosylation type 1E)
FGFR2 (Pfeiffer syndrome; An acrocephalosyndactylia that has_material_basis_in mutations in the FGFR1 and FGFR2 gene which results_in premature fusion located_in skull. (Human Disease Ontology, DOID_14705))
POU3F4 (Deafness, X-linked 2)
UBE3B (Kaufman oculocerebrofacial syndrome)
FTL (L-ferritin deficiency)
MYH3 (Freeman-Sheldon syndrome; A muscle tissue disease characterized by congenital joint contractures of hand and feet. (Human Disease Ontology, DOID_0050646))
MAP2K2 (Noonan syndrome and Noonan-related syndrome)
CLIC2 (Mental retardation, X-linked, syndromic 32)
MMADHC (Homocystinuria, cblD type, variant 1)
CACNA2D4 (Retinal cone dystrophy 4)
PDE6C (Cone dystrophy 4)
DCTN1 (Distal hereditary motor neuronopathy type 7B)
CUL7 (Three M syndrome 1)
PIEZO2 (Gordon's syndrome)
FLNB (FLNB-Related Disorders)
CEP135 (Primary autosomal recessive microcephaly 8)
GCLC (Gamma-glutamylcysteine synthetase deficiency, hemolytic anemia due to)
TRPV4 (Digital arthropathy-brachydactyly, familial)
SBF2 (Charcot-Marie-Tooth disease type 4B2 with early-onset glaucoma)
GRHL2 (Deafness, autosomal dominant 28)
REEP1 (Spastic paraplegia 31, autosomal dominant)
APRT (Adenine phosphoribosyltransferase deficiency; Adenine phosphoribosyltransferase (APRT) deficiency is a rare autosomal recessive (AR) disorder characterized by the formation and hyperexcretion of 2,8-dihydroxyadenine (2,8-DHA) in urine, causing urolithiasis and crystalline nephropathy. (Orphanet Rare Disease Ontology, Orphanet_976))
VPS35 (Parkinson disease 17)
ELAC2 (Prostate cancer, hereditary, 2)
